Organism: Homo sapiens
Source: Probes & Drugs

Targets (16):
- GABRA1 (gamma-aminobutyric acid type A receptor subunit alpha1): biochemical pActivity 8.1
- GABRA2 (gamma-aminobutyric acid type A receptor subunit alpha2): biochemical pActivity 8.1
- GABRA3 (gamma-aminobutyric acid type A receptor subunit alpha3): biochemical pActivity 8.1
- GABRA4 (gamma-aminobutyric acid type A receptor subunit alpha4): biochemical pActivity 8.1
- GABRA5 (gamma-aminobutyric acid type A receptor subunit alpha5): biochemical pActivity 8.1
- GABRA6 (gamma-aminobutyric acid type A receptor subunit alpha6): biochemical pActivity 8.1
- GABRB1 (gamma-aminobutyric acid type A receptor subunit beta1): biochemical pActivity 8.1
- GABRB2 (gamma-aminobutyric acid type A receptor subunit beta2): biochemical pActivity 8.1
- GABRB3 (gamma-aminobutyric acid type A receptor subunit beta3): biochemical pActivity 8.1
- GABRD (gamma-aminobutyric acid type A receptor subunit delta): biochemical pActivity 8.1
- GABRE (gamma-aminobutyric acid type A receptor subunit epsilon): biochemical pActivity 8.1
- GABRG1 (gamma-aminobutyric acid type A receptor subunit gamma1): biochemical pActivity 8.1
- GABRG2 (gamma-aminobutyric acid type A receptor subunit gamma2): biochemical pActivity 8.1
- GABRG3 (gamma-aminobutyric acid type A receptor subunit gamma3): biochemical pActivity 8.1
- GABRP (gamma-aminobutyric acid type A receptor subunit pi): biochemical pActivity 8.1
- GABRQ (gamma-aminobutyric acid type A receptor subunit theta): biochemical pActivity 8.1

Compound: PD182873
